Organism: Mus musculus
Source: Rat Genome Database disease ontology annotations
Evidence codes: IAGP association of genotype and phenotype; ISO sequence orthology

Genes annotated directly (2):
- Foxe3 (forkhead box E3): ISO PMID:16826526
- Pitx3 (paired-like homeodomain transcription factor 3): IAGP PMID:11247667; IAGP PMID:25347445

Further genes annotated to more specific terms (1):
Ptch1

Disease: Aphakia
Absence of crystalline lens totally or partially from field of vision, from any cause except after cataract extraction. Aphakia is mainly congenital or as result of LENS DISLOCATION AND SUBLUXATION.
Identifier: DOID:9008804
Synonyms: Aphakias
Parent terms: is a lens disease
Child terms with annotated genes: anterior segment dysgenesis 2 (2)
